Organism: Gallus gallus
Source: Gene Ontology annotations
Aspect: biological process
Evidence codes: IEA electronic annotation

Genes annotated directly (2):
- FOXP1 (forkhead box P1): involved in, IEA
- CD47 (CD47 molecule): involved in, IEA

Further genes annotated to more specific terms (16):
C1QBP CMKLR1 HSPD1 IL12B INFG IRF5 ISL1 LAPTM5 LEP MAPK11 MAPK14 PIBF1 PLCB1 THBS1 TLR3 TLR4

GO term: regulation of interleukin-12 production
Any process that modulates the frequency, rate, or extent of interleukin-12 production.
Identifier: GO:0032655
Synonyms: regulation of IL-12 production
Parent terms: is a regulation of cytokine production
Regulates: regulates interleukin-12 production
Child terms with annotated genes: negative regulation of interleukin-12 production (4); positive regulation of interleukin-12 production (12)
